Organism: Danio rerio
Source: FishEnrichr library Phenotype GeneRIF Predicted zscore
Set type: genes predicted for the term from their co-expression with genes already linked to it

Genes (96):
- acvr1l (activin A receptor, type 1 like)
- ajuba (ajuba LIM protein)
- akap12b (A-kinase anchoring protein 12b)
- amotl2a (angiomotin like 2a)
- arf1 (ARF GTPase 1)
- aspm (assembly factor for spindle microtubules)
- ccnd1 (cyclin D1)
- cdc25b (cell division cycle 25B)
- cdc6 (cell division cycle 6 homolog (S. cerevisiae))
- cdh1 (cadherin 1, type 1, E-cadherin (epithelial))
- cdt1 (chromatin licensing and DNA replication factor 1)
- chd7 (chromodomain helicase DNA binding protein 7)
- cnot8 (CCR4-NOT transcription complex, subunit 8)
- ctcf (CCCTC-binding factor (zinc finger protein))
- ctnna1 (catenin alpha 1)
- ctnnb2 (catenin, beta 2)
- cxadr (CXADR cell adhesion molecule)
- cyp26a1 (cytochrome P450 family 26 subfamily A member 1)
- ddx39ab (DExD-box helicase 39Ab)
- dock1 (dedicator of cytokinesis 1)
- dtl (denticleless E3 ubiquitin protein ligase adapter)
- dvl2 (dishevelled segment polarity protein 2)
- ehd1b (EH domain containing 1b)
- elavl1a (ELAV like RNA binding protein 1a)
- epb41l5 (erythrocyte membrane protein band 4.1 like 5)
- epcam (epithelial cell adhesion molecule)
- esco2 (establishment of sister chromatid cohesion N-acetyltransferase 2)
- etv4 (ETS variant transcription factor 4)
- ezh2 (enhancer of zeste 2 polycomb repressive complex 2 subunit)
- fbl (fibrillarin rRNA 2'-O-methyltransferase)
- fgf3 (fibroblast growth factor 3)
- flii (FLII actin remodeling protein)
- foxa3 (forkhead box A3)
- ftr82 (finTRIM family, member 82)
- fzd7b (frizzled class receptor 7b)
- gata6 (GATA binding protein 6)
- gpc4 (glypican 4)
- grhl3 (grainyhead like transcription factor 3)
- gsc (goosecoid)
- gspt1l (G1 to S phase transition 1, like)
- has2 (hyaluronan synthase 2)
- hcfc1a (host cell factor C1a)
- hdac1 (histone deacetylase 1)
- irag2 (inositol 1,4,5-triphosphate receptor associated 2)
- ism1 (isthmin 1)
- itga5 (integrin subunit alpha 5)
- itpr3 (inositol 1,4,5-trisphosphate receptor, type 3)
- jupa (junction plakoglobin a)
- kif11 (kinesin family member 11)
- lft1 (lefty1)
- llgl2 (LLGL scribble cell polarity complex component 2)
- metap2b (methionyl aminopeptidase 2b)
- mtrex (Mtr4 exosome RNA helicase)
- mttp (microsomal triglyceride transfer protein)
- mych (myelocytomatosis oncogene homolog)
- nanog (nanog homeobox)
- ncapd2 (non-SMC condensin I complex, subunit D2)
- ncaph (non-SMC condensin I complex, subunit H)
- noto (notochord homeobox)
- nucleolin (nucleolin multifunctional protein)
- pak4 (p21 protein (Cdc42/Rac)-activated kinase 4)
- pard6gb (par-6 family cell polarity regulator gamma b)
- plxnb2a.1 (plexin b2a, tandem duplicate 1)
- pou5f3 (POU domain, class 5, transcription factor 3)
- pwp2h (PWP2 small subunit processome component)
- rab8a (RAB8A, member RAS oncogene family)
- rac1a (Rac family small GTPase 1a)
- racgap1 (Rac GTPase activating protein 1)
- rad21a (RAD21 cohesin complex component a)
- rarab (retinoic acid receptor, alpha b)
- rbmx (RNA binding motif protein X-linked)
- rbpja (recombination signal binding protein for immunoglobulin kappa J region a)
- rfx2 (regulatory factor X, 2 (influences HLA class II expression))
- ror2 (receptor tyrosine kinase-like orphan receptor 2)
- rrm2 (ribonucleotide reductase M2 polypeptide)
- sass6 (SAS-6 centriolar assembly protein)
- slc43a1a (solute carrier family 43 member 1a)
- smad5 (SMAD family member 5)
- smarca4a (SWI/SNF related BAF chromatin remodeling complex subunit ATPase 4a)
- snai1a (snail family zinc finger 1a)
- sox11b (SRY-box transcription factor 11b)
- ssrp1a (structure specific recognition protein 1a)
- st14a (ST14 transmembrane serine protease matriptase a)
- stm (starmaker)
- tbx16 (T-box transcription factor 16)
- tbxta (T-box transcription factor Ta)
- tdgf1 (teratocarcinoma-derived growth factor 1)
- tjp3 (tight junction protein 3)
- tmprss4a (transmembrane serine protease 4a)
- tnpo2a (transportin 2a)
- ttk (ttk protein kinase)
- uhrf1 (ubiquitin-like with PHD and ring finger domains 1)
- vangl2 (VANGL planar cell polarity protein 2)
- vgll4l (vestigial like 4 like)
- wnt8a (wingless-type MMTV integration site family, member 8a)
- znf574 (zinc finger protein 574)

Set: taste bud formation
